abnormal actin filament morphology
Xenopus laevis, Xenbase phenotype annotations

Any unspecified morphological anomaly of the actin filament, such as, for example, abnormal shape or colour.

Identifier: XPO:0141299
Synonyms: abnormal morphology of actin filament

Genes whose perturbation gives this phenotype (5):
- cav1.L (caveolin 1 L homeolog): morpholino injection PMID:33020520
- cav1.S (caveolin 1 S homeolog): morpholino injection PMID:33020520
- dstn.L (destrin, actin depolymerizing factor L homeolog): morpholino injection PMID:38825188
- dstn.S (destrin, actin depolymerizing factor S homeolog): morpholino injection PMID:38825188
- tbc1d32.L (TBC1 domain family member 32 L homeolog): morpholino injection PMID:37768732
